Acute megakaryoblastic leukemia
Homo sapiens, Enrichr library Rare Diseases GeneRIF ARCHS4 Predictions

Set type: genes associated with a disease
Resource: https://www.ncbi.nlm.nih.gov/gene/about-generif

Genes (200):
ABCA7, ABCC1, ACIN1, ADCY7, AKT1, ANAPC2, ANXA11, AP5B1, APH1A, ARAP1, ARHGAP4, ARHGAP45, ARHGEF1, ARHGEF2, ATP2A3, ATXN2L, ATXN7L3, BAG6, BCL3, CAPN15, CAPNS1, CEBPB, CHPF2, CHST11, CIC,
CLASRP, CLCN7, CMTR1, CNOT3, CRTC2, CSK, CSNK1G2, CTDSP1, CYTH1, DCAF15, DENND4B, DIAPH1, DNM2, DOCK2, DPP7, EFHD2, EHBP1L1, EHD1, ELF4, ELL, EML3, ERF, FBRS, FERMT3, FLII,
FMNL1, FOSL2, FURIN, GAK, GATAD2A, GMIP, GNAI2, GNB2, GRINA, GRK2, GRK6, HDAC7, HIRA, HNRNPL, HNRNPUL1, INPPL1, INTS1, ISY1-RAB43, KDM2A, KDM5C, KHNYN, KLF13, KLF16, KMT2B, LAPTM5,
LDB1, LENG8, LGALS9, LRCH4, LRP10, LYN, MAFG, MAN2B1, MAP2K3, MAP3K11, MAP3K3, MAPKAPK2, MARK2, MCL1, MED15, MED25, MEF2D, MGAT1, MINK1, MLLT6, MOGS, MSN, MYH9, MYO1G, MYO9B,
NADK, NBEAL2, NCKAP1L, NCOR2, NFKB2, NOP53, NRROS, NUCB1, OGFR, PACS1, PACSIN2, PARP10, PBX2, PCNX3, PHRF1, PICALM, PIEZO1, PIK3R5, PIM1, PIM3, PKN1, PLCB2, PLEKHM2, PNPLA6, POM121,
PPP1R12C, PPP1R18, PPP1R9B, PPP6R1, PRKCD, PRMT2IP, PRRC2A, PTK2B, RAB35, RAB5C, RAPGEF1, RAVER1, RELB, RELT, REXO1, RHOG, RIN3, RPS6KA1, RPS6KA4, SART1, SBNO2, SCAF1, SDF4, SEC16A, SEPTIN9,
SF1, SH3BP1, SIPA1, SLC38A10, SMAP2, SMCR8, SRCAP, SRRM2, STAT5A, STAT5B, STAT6, STK40, STXBP2, SUN2, SUPT6H, SYMPK, SZRD1, TAOK2, TATDN2, TBC1D2B, TCIRG1, TFE3, TGFB1, TICAM1, TLN1,
TMBIM1, TMEM127, TMEM259, TNFRSF1B, TNIP1, TRAPPC10, TRAPPC14, TRIM25, TYK2, U2AF2, UBTF, UNC13D, UNC93B1, UPF1, USF2, VASP, WDR1, WDR81, WDTC1, XAB2, ZC3H12A, ZDHHC5, ZNF592, ZNF865, ZYX
